Memory impairment
Homo sapiens, DisGeNET, curated associations

UMLS: C0233794
Class: Mental or Behavioral Dysfunction

Associated genes (44):
- APP (amyloid beta precursor protein): score 0.50; CTD; 16 papers
- MAPT (microtubule associated protein tau): score 0.50; CTD; 5 papers
- PSEN1 (presenilin 1): score 0.50; CTD; 2 papers
- ACHE (acetylcholinesterase (Yt blood group)): score 0.40; CTD; 1 papers
- IL1B (interleukin 1 beta): score 0.40; CTD; 1 papers
- SYP (synaptophysin): score 0.35; CTD; 1 papers
- BCL2 (BCL2 apoptosis regulator): score 0.34; CTD; 1 papers
- DRD2 (dopamine receptor D2): score 0.34; CTD; 1 papers
- COMT (catechol-O-methyltransferase): score 0.33; CTD; 1 papers
- AVP (arginine vasopressin): score 0.32; CTD; 1 papers
- HTR1A (5-hydroxytryptamine receptor 1A): score 0.32; CTD; 1 papers
- HTR6 (5-hydroxytryptamine receptor 6): score 0.32; CTD; 1 papers
- SLC6A4 (solute carrier family 6 member 4): score 0.32; CTD; 2 papers
- HRH3 (histamine receptor H3): score 0.32; CTD; 1 papers
- CHRM1 (cholinergic receptor muscarinic 1): score 0.31; CTD; 1 papers
- CHRNA7 (cholinergic receptor nicotinic alpha 7 subunit): score 0.31; CTD; 1 papers
- IGF2 (insulin like growth factor 2): score 0.31; CTD; 1 papers
- NPY (neuropeptide Y): score 0.31; CTD; 1 papers
- SLC6A3 (solute carrier family 6 member 3): score 0.31; CTD; 1 papers
- STAT3 (signal transducer and activator of transcription 3): score 0.31; CTD; 1 papers
- KL (klotho): score 0.31; CTD; 2 papers
- SIGMAR1 (sigma receptor chaperone 1): score 0.31; CTD; 1 papers
- SLC17A7 (solute carrier family 17 member 7): score 0.31; CTD; 1 papers
- CHD1 (chromodomain helicase DNA binding protein 1): score 0.30; CTD; 1 papers
- GABRA5 (gamma-aminobutyric acid type A receptor subunit alpha5): score 0.30; CTD; 1 papers
- GRPR (gastrin releasing peptide receptor): score 0.30; CTD; 1 papers
- HLA-DPB1 (major histocompatibility complex, class II, DP beta 1): score 0.30; CTD; 1 papers
- HTR7 (5-hydroxytryptamine receptor 7): score 0.30; CTD; 1 papers
- INS (insulin): score 0.30; CTD; 1 papers
- LNPEP (leucyl and cystinyl aminopeptidase): score 0.30; CTD; 1 papers
- MDK (midkine): score 0.30; CTD; 1 papers
- MIF (macrophage migration inhibitory factor): score 0.30; CTD; 1 papers
- NQO2 (N-ribosyldihydronicotinamide:quinone dehydrogenase 2): score 0.30; CTD; 1 papers
- PRKN (parkin RBR E3 ubiquitin protein ligase): score 0.30; CTD; 1 papers
- PNOC (prepronociceptin): score 0.30; CTD; 1 papers
- REL (REL proto-oncogene, NF-kB subunit): score 0.30; CTD; 1 papers
- VEGFA (vascular endothelial growth factor A): score 0.30; CTD; 1 papers
- AKAP5 (A-kinase anchoring protein 5): score 0.30; CTD; 1 papers
- MAGI2 (membrane associated guanylate kinase, WW and PDZ domain containing 2): score 0.30; CTD; 1 papers
- GIT1 (GIT ArfGAP 1): score 0.30; CTD; 1 papers
- CALY (calcyon neuron specific vesicular protein): score 0.30; CTD; 1 papers
- SPHK2 (sphingosine kinase 2): score 0.30; CTD; 1 papers
- SLC17A6 (solute carrier family 17 member 6): score 0.30; CTD; 1 papers
- TRPV4 (transient receptor potential cation channel subfamily V member 4): score 0.30; GENOMICS_ENGLAND; 1 papers
